GO term: 1-alpha,25-dihydroxyvitamin D3 23-hydroxylase activity
Species: Macaca mulatta
Database: Gene Ontology annotations
Description: Catatlysis of the reaction: calcitriol + 2 H+ + O2 + 2 reduced [adrenodoxin] = 1alpha,23S,25-trihydroxycholecalciferol + H2O + 2 oxidized [adrenodoxin].
Identifier: GO:0062181
Parent terms: is a vitamin D 23-hydroxylase activity
Aspect: molecular function
Evidence codes: IEA electronic annotation

Genes annotated directly (1):
- CYP24A1 (cytochrome P450 family 24 subfamily A member 1): enables, IEA
